ASL (Homo sapiens): relations recorded in curated interaction databases

ASL interacts with ACOX1 (BioGRID) [PMID 35831314]; APEX1 (BioGRID) [PMID 28986522]; ARPC1B (BioGRID) [PMID 35831314]; ARPC2 (BioGRID) [PMID 35831314]; BAG3 (BioGRID) [PMID 23824909]; CBL (BioGRID) [PMID 36470425]; CLK1 (BioGRID) [PMID 26167880]; CSNK2A2 (BioGRID) [PMID 21988832]; FBP1 (BioGRID) [PMID 21988832]; GDI1 (BioGRID) [PMID 22863883]; GINS4 (BioGRID) [PMID 22863883]; HK1 (BioGRID) [PMID 22863883]; HMOX1 (IntAct/BioGRID) [PMID 21988832]; MCMBP (IntAct/BioGRID) [PMID 26871637, 32296183]; NCDN (BioGRID) [PMID 22863883]; NEDD8 (BioGRID) [PMID 22863883]; NTAQ1 (IntAct/BioGRID) [PMID 25416956, 31515488, 32296183]; NUDCD1 (IntAct) [PMID 29021621]; OVGP1 (BioGRID) [PMID 21988832]; PDHA1 (BioGRID) [PMID 22863883]; PRKN (BioGRID) [PMID 35256949]; QARS1 (BioGRID/HPRD) [PMID 16189514]; SRPK2 (BioGRID) [PMID 26167880]; TRIM3 (IntAct/BioGRID) [PMID 32296183]; TRIM67 (BioGRID) [PMID 36215168].
ASL interacts with TUFM (BioGRID) [PMID 22863883].